# Proximal Tubular cell:Kidney

Organism: Homo sapiens
Source: Enrichr library CellMarker Augmented 2021
Set type: marker genes of a cell type
Resource: http://biocc.hrbmu.edu.cn/CellMarker/

Genes (101):
IGKV3-15, IKZF3, PTPRC, CD3G, CD69, TRAF3IP3, ITK, IGLV2-11, AOAH, IL18RAP, IGLV2-14, IGKV4-1, CD48, LAX1, SIRPG, CD28, BIN2, TRDC, CD5, GZMK, GBP5, IGLC3, JCHAIN, IL16, ZAP70,
CYTIP, GRAP2, KLRB1, TRBC2, CD93, CD40LG, GBP4, TAGAP, IGHM, SNX20, CD3D, GPR174, GIMAP2, LCP2, CD2, IGKV1-5, GIMAP7, GNLY, ALPI, PYHIN1, SLA, IGHV3-7, TIGIT, CD247, IGKC,
IGKV3-20, PIK3CG, IGHG2, ZNF831, MMRN1, PTGDR, TRBC1, GPA33, IGLC1, IGHV3-33, FCRL3, JAML, GZMA, NLRC3, CD3E, IGLC2, GIMAP8, ITGAL, IGLL5, IGHA2, SELP, IGKV3-11, UBASH3A, PECAM1, SLAMF6,
CD6, TRAT1, GIMAP6, IKZF1, CD8B, IGHV1-3, IGHV4-59, TRAC, SCML4, P2RY10, GIMAP1, IGHV3-23, SASH3, PRF1, SELL, GVINP1, IGHA1, CD96, ICOS, THEMIS, GIMAP4, GIMAP5, GPR171, IL2RG, SH2D1A,
ARHGAP15
